# ZFHX4 (zinc finger homeobox 4)

Organism: Homo sapiens
Source: ChEA3 tissue library, osteoblast
Content: genes co-expressed with the factor in samples of this tissue

Co-expressed genes (300):
LATS1, RAB30, MAN1A2, IRAK4, TRAPPC11, NHSL2, ANKRD50, CILK1, DPY19L3, FBXO11, ZNF354C, ZNF507, NIPBL, SLC38A2, DNAH10OS, PRKD3, CGGBP1, KRAS, CFAP97, ZNF623, DESI2, ZMYND11, PAPSS1, ZNF491, KLHL9,
TMEM43, KLHL20, TEAD1, VPS36, SGMS2, ZNF41, RIMKLB, NUDT11, ZHX1, FHIP2A, SCYL2, PTP4A2, ZMYM4, FAM120A, HCFC2, PKDREJ, AFAP1, ANKRD13C, IDE, TRMT13, QSER1, ZBTB33, PDZD8, STAG1, TJP1,
CREB1, PHF20L1, TASOR2, CDH11, PABIR1, FAT4, SETD2, KIF1B, ETAA1, ZBTB11, PPP3CB, ZNF454, SNTB2, NAPEPLD, LMBR1, KCTD3, ZC2HC1A, MBNL1, PPIP5K2, SMC5, ARHGAP35, STAM2, EPC2, BACE1, RSPRY1,
HYCC1, PEAK1, CCDC6, UBTD2, SOS2, TPP2, SMARCAD1, HEATR5A, ZBED5, SCAF11, SIKE1, RBM12B, LPGAT1, TMEM117, HYCC2, WDFY1, RP11-206L10.8, MON2, ATF7IP, USP38, BPTF, ZNF615, FZD7, NBPF1, ZNF260,
ARHGEF12, OR2C3, QKI, DICER1, TMEM168, NF1, FLRT3, ZNF621, PBRM1, LPP, ATP11B, EFCAB10, RP11-835E18.4, AKAP11, ZNF146, BTBD7, CMTR2, GABPA, KMT5B, MIA3, AHNAK, BAG5, PPP2R5E, SOBP, PRR16,
ATP11C, TCF12, GSK3B, CAMSAP2, NCOR1, MYNN, ANKRD18EP, GALNT1, TRAPPC8, PARVA, LDB2, GPCPD1, POLR3B, ZNF81, BMPR2, TNKS2, LRRC8D, SOS1, PGAP1, MFAP3, PLCL1, FBXW2, RP11-508N22.9, SMIM14, FBXO30,
FAM171B, THAP12, ZNF548, RC3H2, ARB2A, SPIN1, GAREM1, ELK4, DSTNP1, ALCAM, SEC31A, AUTS2, DDI2, MTDH, RALGAPB, GNG12, GHR, MYO1H, WWP1, URI1, ZNF449, PRUNE2, NAP1L3, USP24, PLEKHA8,
IPO8, DDX6, ZNF398, ZIC4, OTUD4, RAB3GAP1, XPR1, USP48, BRD10, SENP6, KAT6A, KIAA0232, LCA5, SCAF8, COG3, COG5, DPP8, FKTN, TRAM1, KLHL42, TAOK1, TGFBR1, ATAD2B, RANBP9, SPAST,
MAP1B, PAFAH1B1, ZNF12, NPR3, CDH12P2, PDLIM5, ZNF664, PTAR1, ZKSCAN8, GNAQ, ZBTB14, KLHDC10, INO80, ZNF614, XPNPEP1, SPTLC1, ASH1L, UBXN7, PXK, NSD1, ARHGAP28, PAWR, TMEM131L, MAGI3, ZNF214,
ZNF17, NHS, ZKSCAN1, ANKRD13B, SYT11, GNB4, SP1, ARHGAP21, NEO1, ZDHHC21, UFL1, DOP1A, MBLAC2, PPP1R12A, PCDHGB7, ZYG11B, ROCK2, SMCHD1, AP1G1, SEC24B, SEC24D, MED13, ZNF441, CASD1, STIM2,
ABLIM1, HOOK3, SLC39A10, TMX3, MN1, MTMR9, HMG20A, ADD3, ADAMTS2, FAM8A1, ZFP37, PRRX1, FBXO3, PHKB, ARMCX5, POGK, FSTL1, FAR1, ZNF655, MARCHF1, FBXL3, VCAN, C21orf140, SYNC, ZBTB10,
PTPRG, CCNT2, KDM1B, RAB14, DCAF17, PIGK, ATR, ENAH, GTF2I, UBP1, MMGT1, FOXJ2, BMPR1A, ARHGAP5, JAK2, MAN2A1, PJA2, ZFP69, SPOPL, MDFIC, NHLRC2, SLC4A4, SLC37A3, EBF3, BIVM
